Organism: Homo sapiens
Source: DSigDB
Evidence: text mining of abstracts

Genes named with it (37):
- ABCC2 (ATP binding cassette subfamily C member 2): PMID 20573570, 21451505, 21431887, 21864659, 20374298, 20023051
- ALB (albumin): PMID 20919542, 20919542, 20919542, 21042828, 22343347, 24416908
- ARCN1 (archain 1 coat protein complex I subunit delta): PMID 24111903, 23352223, 21051396, 22041779, 21315154
- ATP8A2 (ATPase phospholipid transporting 8A2): PMID 23261969, 21911560, 23541215, 25077759, 21138966, 22550133
- CDT1 (chromatin licensing and DNA replication factor 1): PMID 22270945, 20595378, 20595378, 20573570, 20933082, 20621639
- CFB (complement factor B): PMID 23474652, 20980920, 22965843, 24637575, 20830907, 22594449
- COX8C (cytochrome c oxidase subunit 8C): PMID 19602300, 24159312, 23514916, 23066487, 21362305
- CSF2 (colony stimulating factor 2): PMID 21708354, 21708354, 21553474, 24701480, 21553481, 21315154
- CSH1 (chorionic somatomammotropin hormone 1): PMID 24682721, 23595388, 20558247, 22123697, 23010351, 22248318
- CYGB (cytoglobin): PMID 23514827, 22447511, 21242274, 23597312, 21451505, 24102384
- CYP2B6 (cytochrome P450 family 2 subfamily B member 6): PMID 21428244, 21048421, 21103422, 20007296, 21807118, 22480862
- CYP2C8 (cytochrome P450 family 2 subfamily C member 8): PMID 20669013, 22680343, 22644980, 24102384, 24102384, 20007296
- DENND2B (DENN domain containing 2B): PMID 22532090, 23261682, 19940054, 23653046, 24479575, 23806146
- EMP1 (epithelial membrane protein 1): PMID 24342879, 21497634, 20532549, 21574085, 24459903
- GHSR (growth hormone secretagogue receptor): PMID 22465164, 22744429, 22744429, 23189978, 23831391
- HLP (hyperkeratosis lenticularis perstans): PMID 21835977, 20669013, 22990751, 23589735, 22270945, 20230210
- IGLL1 (immunoglobulin lambda like polypeptide 1): PMID 24307642, 21848708, 24478481, 24206436, 20624632
- IGLL2P (immunoglobulin lambda like polypeptide 2, pseudogene): PMID 24492229, 21864659, 21976769, 23409400, 23043834
- IL6 (interleukin 6): PMID 22697905, 20150207, 22889807, 21042828, 21315154
- KSR1 (kinase suppressor of ras 1): PMID 21051165, 23638152, 22265188, 22607809, 22546011, 23472034
- LNPEP (leucyl and cystinyl aminopeptidase): PMID 21081549, 23274667, 21771851, 23638847, 24592385, 19884376
- MLN (motilin): PMID 21570844, 21145052, 21221501, 21297459, 23307330, 20686171
- MLNR (motilin receptor): PMID 23307330, 20731779, 22465164, 23189978, 23190027, 23142315
- OPTN (optineurin): PMID 23291319, 24721407, 24721407, 20546525, 22265969, 22116077
- PLXNA3 (plexin A3): PMID 24294274, 23836516, 23621723, 21338385, 24505152, 22609990
- PPIG (peptidylprolyl isomerase G): PMID 20962670, 21428244, 22680343, 21807118, 22434147, 22000335
- PRDX2 (peroxiredoxin 2): PMID 20671019, 22609752, 24176019, 23259502, 20873487, 21245447
- PRF1 (perforin 1): PMID 23798532, 20735478, 20966565, 23184155, 21811613, 20688238
- RB1CC1 (RB1 inducible coiled-coil 1): PMID 23228040, 22701673, 24880684, 24586981, 23292102, 22327598
- SDCBP (syndecan binding protein): PMID 24503505, 19914010, 20584746, 23261682, 23806146, 24586981
- SERPINF2 (serpin family F member 2): PMID 21718482, 23632249, 19911933, 23494277, 24374454, 21752968
- SLC7A1 (solute carrier family 7 member 1): PMID 22982550, 20739762, 23242962, 23642186, 22135642, 20873487
- SLC9A6 (solute carrier family 9 member A6): PMID 23774974, 21983324, 20404457, 22468547, 24421817, 24260092
- SNRPB (small nuclear ribonucleoprotein polypeptides B and B1): PMID 23798140, 20555211, 22459958, 24927359, 22829792
- ST8: PMID 23053569, 19912611, 23083127, 24586981, 20849461, 21050425
- SUMF2 (sulfatase modifying factor 2): PMID 20961364, 20118164, 22159491, 20339021, 23677151, 20864546
- TNF (tumor necrosis factor): PMID 21708354, 21038022, 23359665, 23914891, 23800068

Compound: erythromycin
